Organism: Homo sapiens
Source: miEAA, GO Annotations indirect mature

microRNAs (288):
hsa-miR-4650-5p, hsa-miR-6871-3p, hsa-miR-1253, hsa-let-7a-2-3p, hsa-miR-369-3p, hsa-miR-6832-3p, hsa-miR-3616-3p, hsa-miR-4478, hsa-miR-4688, hsa-miR-1914-3p, hsa-miR-4518, hsa-miR-1276, hsa-miR-1909-3p, hsa-miR-6862-5p, hsa-miR-876-5p, hsa-miR-675-5p, hsa-miR-4430, hsa-miR-1246, hsa-miR-7106-3p, hsa-miR-3136-5p, hsa-miR-7851-3p, hsa-miR-570-3p, hsa-miR-6515-5p, hsa-miR-1290, hsa-miR-4773,
hsa-miR-3187-3p, hsa-miR-548g-5p, hsa-miR-6797-5p, hsa-miR-744-3p, hsa-miR-5700, hsa-miR-4687-3p, hsa-miR-4802-3p, hsa-miR-589-3p, hsa-miR-3978, hsa-miR-4746-3p, hsa-miR-6792-5p, hsa-miR-365a-3p, hsa-miR-3185, hsa-miR-4280, hsa-miR-613, hsa-miR-605-3p, hsa-miR-4733-3p, hsa-miR-483-5p, hsa-miR-3135b, hsa-miR-6743-5p, hsa-miR-4287, hsa-miR-6846-5p, hsa-miR-4423-5p, hsa-miR-3613-3p, hsa-miR-3680-3p,
hsa-miR-588, hsa-miR-19b-2-5p, hsa-miR-605-5p, hsa-miR-4649-5p, hsa-miR-891b, hsa-miR-6822-3p, hsa-miR-5192, hsa-miR-4697-5p, hsa-miR-130a-3p, hsa-miR-655-3p, hsa-miR-3911, hsa-miR-8057, hsa-miR-8055, hsa-miR-183-5p, hsa-miR-23b-3p, hsa-miR-185-5p, hsa-miR-4488, hsa-miR-211-3p, hsa-miR-454-3p, hsa-miR-143-3p, hsa-miR-4790-3p, hsa-miR-29b-3p, hsa-miR-6734-5p, hsa-miR-7847-3p, hsa-miR-193b-5p,
hsa-miR-6728-5p, hsa-miR-4253, hsa-miR-4763-3p, hsa-miR-504-3p, hsa-miR-19b-1-5p, hsa-miR-4709-3p, hsa-miR-877-3p, hsa-miR-4493, hsa-miR-130b-3p, hsa-miR-548an, hsa-miR-585-5p, hsa-miR-3652, hsa-miR-365b-3p, hsa-miR-27b-3p, hsa-miR-510-5p, hsa-miR-4539, hsa-miR-6501-5p, hsa-miR-4692, hsa-miR-4435, hsa-miR-592, hsa-miR-6770-5p, hsa-miR-7974, hsa-miR-580-3p, hsa-miR-7-5p, hsa-miR-98-5p,
hsa-miR-5194, hsa-miR-507, hsa-miR-3922-5p, hsa-miR-6752-3p, hsa-miR-1304-5p, hsa-miR-301a-3p, hsa-miR-6760-3p, hsa-miR-26b-5p, hsa-miR-1245b-5p, hsa-miR-548x-5p, hsa-miR-4766-5p, hsa-miR-577, hsa-miR-1972, hsa-miR-583, hsa-miR-3190-3p, hsa-miR-6721-5p, hsa-miR-6893-5p, hsa-miR-6738-5p, hsa-miR-335-5p, hsa-miR-4284, hsa-miR-4714-5p, hsa-miR-3167, hsa-miR-1-3p, hsa-miR-450b-5p, hsa-miR-3148,
hsa-miR-1266-5p, hsa-miR-29a-3p, hsa-miR-1237-5p, hsa-miR-3184-5p, hsa-miR-7856-5p, hsa-miR-3617-5p, hsa-miR-548aj-5p, hsa-miR-4644, hsa-miR-4649-3p, hsa-miR-5698, hsa-miR-7112-3p, hsa-miR-619-3p, hsa-miR-215-3p, hsa-miR-484, hsa-miR-4441, hsa-miR-1279, hsa-miR-1207-5p, hsa-miR-5187-5p, hsa-miR-4294, hsa-miR-4306, hsa-miR-1911-5p, hsa-miR-3650, hsa-miR-4304, hsa-miR-367-5p, hsa-miR-653-5p,
hsa-miR-3659, hsa-miR-7113-3p, hsa-miR-411-5p, hsa-miR-718, hsa-miR-6754-5p, hsa-miR-9500, hsa-miR-204-5p, hsa-miR-550b-2-5p, hsa-miR-7977, hsa-miR-4716-5p, hsa-miR-29b-1-5p, hsa-let-7c-3p, hsa-miR-1303, hsa-miR-6832-5p, hsa-miR-374c-5p, hsa-miR-1267, hsa-miR-564, hsa-miR-6867-5p, hsa-miR-4693-3p, hsa-miR-634, hsa-miR-6077, hsa-miR-4781-3p, hsa-miR-6514-3p, hsa-miR-3665, hsa-miR-4466,
hsa-miR-122-5p, hsa-miR-541-3p, hsa-miR-890, hsa-miR-3157-5p, hsa-miR-6890-3p, hsa-miR-548f-5p, hsa-miR-186-5p, hsa-miR-4311, hsa-miR-302c-5p, hsa-miR-6124, hsa-miR-654-5p, hsa-miR-5682, hsa-miR-4295, hsa-miR-1208, hsa-miR-451b, hsa-miR-143-5p, hsa-miR-383-3p, hsa-miR-298, hsa-miR-1910-3p, hsa-miR-432-3p, hsa-miR-129-5p, hsa-miR-6505-5p, hsa-miR-4755-3p, hsa-miR-3137, hsa-miR-421,
hsa-miR-4439, hsa-miR-20b-3p, hsa-miR-3929, hsa-miR-593-5p, hsa-miR-6811-3p, hsa-miR-4260, hsa-miR-4770, hsa-miR-106a-3p, hsa-miR-6511a-5p, hsa-miR-598-3p, hsa-miR-423-5p, hsa-miR-493-5p, hsa-miR-4742-3p, hsa-miR-196a-5p, hsa-miR-5197-3p, hsa-miR-6833-5p, hsa-miR-301b-3p, hsa-miR-19a-5p, hsa-miR-6079, hsa-miR-7114-5p, hsa-miR-4699-3p, hsa-miR-4701-5p, hsa-miR-3622b-5p, hsa-miR-597-5p, hsa-miR-6808-5p,
hsa-miR-943, hsa-miR-486-3p, hsa-miR-4717-5p, hsa-miR-6848-5p, hsa-miR-4270, hsa-miR-218-5p, hsa-miR-557, hsa-miR-6773-3p, hsa-miR-4671-3p, hsa-miR-24-3p, hsa-miR-6722-3p, hsa-miR-197-3p, hsa-miR-4753-5p, hsa-miR-206, hsa-miR-1273h-5p, hsa-miR-641, hsa-miR-548s, hsa-miR-3935, hsa-miR-940, hsa-miR-1257, hsa-miR-1249-5p, hsa-miR-196b-5p, hsa-miR-4530, hsa-miR-1827, hsa-miR-3142,
hsa-miR-6088, hsa-miR-4678, hsa-miR-214-5p, hsa-miR-6126, hsa-miR-500b-3p, hsa-miR-4514, hsa-miR-3666, hsa-miR-6765-5p, hsa-miR-6812-3p, hsa-miR-4695-3p, hsa-miR-93-5p, hsa-miR-29c-3p, hsa-miR-490-5p, hsa-miR-1193, hsa-miR-211-5p, hsa-miR-4428, hsa-miR-760, hsa-miR-181a-5p, hsa-miR-4680-5p, hsa-miR-4736, hsa-miR-6847-3p, hsa-miR-4643, hsa-let-7g-3p, hsa-miR-1227-3p, hsa-miR-1261,
hsa-miR-4685-3p, hsa-miR-6879-3p, hsa-miR-5590-5p, hsa-miR-4318, hsa-miR-320a-3p, hsa-miR-4711-5p, hsa-miR-4783-5p, hsa-miR-6499-3p, hsa-miR-5580-3p, hsa-miR-6729-5p, hsa-miR-3925-5p, hsa-miR-146a-3p, hsa-miR-17-5p

microRNA set: adenylate cyclase binding (GO:0008179)
